PRAG1
Homo sapiens, miEAA, miRTarBase mature

microRNAs (26):
- hsa-miR-4423-3p
- hsa-miR-940
- hsa-miR-449c-5p
- hsa-miR-335-5p
- hsa-miR-4688
- hsa-miR-5196-5p
- hsa-miR-6743-5p
- hsa-miR-4747-5p
- hsa-miR-6511a-5p
- hsa-miR-4524b-3p
- hsa-miR-9500
- hsa-miR-2682-5p
- hsa-miR-5681a
- hsa-miR-6808-5p
- hsa-miR-1207-5p
- hsa-miR-3179
- hsa-miR-3202
- hsa-miR-885-3p
- hsa-miR-4763-3p
- hsa-miR-6797-5p
- hsa-miR-4524a-3p
- hsa-miR-1910-3p
- hsa-miR-6893-5p
- hsa-miR-486-3p
- hsa-miR-34b-5p
- hsa-miR-6879-5p
